# Cystatins

Organism: Homo sapiens
Source: Harmonizome dataset dbGAP Gene-Trait Associations
Set type: trait
Association: gene-trait associations curated from genetic association studies
Measurement: genetic association by data aggregation from genome-wide association and other genetic association studies

Genes (13):
KCNMA1, NUCKS1, CCSER1, DISC1, PDE4D, ZNF75D, CELF2, EPAS1, DLG2, NALF1, FAM110B, CNTN6, TOP1
